Organism: Caenorhabditis elegans
Source: WormBase anatomy annotations

Genes expressed here (6):
- cnd-1 (Neurogenic differentiation factor 1): WBPaper00040986; WBPaper00031983
- egl-18 (Putative transcription factor egl-18): WBPaper00004833
- elt-6 (Transcription factor elt-6): WBPaper00004833
- hcp-3 (Histone H3-like centromeric protein hcp-3): uncertain, WBPaper00005281
- hlh-2 (Helix-loop-helix protein hlh-2): WBPaper00002826
- ten-1 (EGF-like domain-containing protein;Teneurin-1;Tox-GHH domain-containing protein): WBPaper00025239

Genes expressed here: WBPaper00040986 (24):
- attf-2 (AT hook Transcription Factor family)
- B0310.2 (C2H2-type domain-containing protein;Putative zinc finger protein B0310.2)
- die-1 (C2H2-type domain-containing protein)
- egl-27 (Egg-laying defective protein 27;GATA-type domain-containing protein)
- F16B12.6 (DUF7747 domain-containing protein)
- hlh-26 (Helix-loop-helix protein 26)
- hsp-3 (Heat shock 70 kDa protein C)
- irx-1 (Putative iroquois-class homeodomain protein irx-1)
- isw-1 (Chromatin-remodeling complex ATPase chain isw-1)
- lin-13 (Zinc finger protein lin-13)
- lsy-27 (Zinc finger protein lsy-27)
- mep-1 (MOG interacting and ectopic P-granules protein 1)
- mir-57 (ncRNA)
- myrf-2 (Myelin regulatory factor homolog 2, N-terminal)
- nhr-25 (Nuclear hormone receptor family member nhr-25)
- pes-1 (Forkhead box protein pes-1)
- ref-1 (Regulator of fusion ref-1)
- sdc-2 (Sex determination and dosage compensation protein sdc-2)
- sdz-28 (BTB domain-containing protein)
- skr-8 (Skp1-related protein)
- swsn-7 (ARID domain-containing protein;SWI/SNF chromatin remodeling complex subunit swsn-7)
- tbx-11 (Putative T-box protein 11)
- tlp-1 (Zinc finger protein tlp-1)
- ZK185.1 (C2H2-type domain-containing protein;Coiled-coil domain-containing protein 52)

Structure: ABplapap
embryonic cell
Identifier: WBbt:0006424
Parent terms: is a embryonic cell
